chronic myelomonocytic leukemia
Danio rerio, Alliance of Genome Resources disease annotations

A chronic leukemia characterized by monocytosis, increased monocytes in the bone marrow, variable degrees of dysplasia, but an absence of immature granulocytes in the blood.

Identifier: DOID:0080188
Synonyms: chronic myelomonocytic leukemias
Parent terms: is a chronic leukemia; is a myelodysplastic/myeloproliferative neoplasm; is a myeloid leukemia
Evidence codes: IEA electronic annotation

Associated genes (6):
- asxl1 (ASXL transcriptional regulator 1): implicated via orthology, IEA based on ASXL1 (Hsa)
- cdkn2 (cyclin dependent kinase inhibitor 2): implicated via orthology, IEA based on CDKN2B (Hsa)
- csf3r (colony stimulating factor 3 receptor): implicated via orthology, IEA based on CSF3R (Hsa)
- ezh2 (enhancer of zeste 2 polycomb repressive complex 2 subunit): implicated via orthology, IEA based on EZH2 (Hsa)
- kdm6al (lysine (K)-specific demethylase 6A, like): implicated via orthology, IEA based on Kdm6a (Mmu)
- tet2 (tet methylcytosine dioxygenase 2): implicated via orthology, IEA based on TET2 (Hsa)
